Organism: Homo sapiens
Source: Rat Genome Database disease ontology annotations
Evidence codes: ISO sequence orthology

Genes annotated directly (5):
- CLOCK (clock circadian regulator): ISO PMID:15994025
- BMAL1 (basic helix-loop-helix ARNT like 1): ISO PMID:15994025
- PER1 (period circadian regulator 1): ISO PMID:15994025
- CRY1 (cryptochrome circadian regulator 1): ISO
- PER2 (period circadian regulator 2): ISO PMID:15994025

Disease: antidepressant type abuse
A substance abuse that involves the recurring use of antidepressant drugs despite negative consequences.
Identifier: DOID:11718
Synonyms: antidepressant use disorder
Parent terms: is a substance abuse
